Gene set: RPL3
Species: Homo sapiens
Database: Harmonizome dataset Hub Proteins Protein-Protein Interactions
Description: ribosomal protein L3. Ribosomes, the complexes that catalyze protein synthesis, consist of a small 40S subunit and a large 60S subunit. Together these subunits are composed of 4 RNA species and approximately 80 structurally distinct proteins. This gene encodes a ribosomal protein that is a component of the 60S subunit. The protein belongs to the L3P family of ribosomal proteins and it is located in the cytoplasm. The protein can bind to the HIV-1 TAR mRNA, and it has been suggested that the protein contributes to tat-mediated transactivation. This gene is co-transcribed with several small nucleolar RNA genes, which are located in several of this gene's introns. Alternate transcriptional splice variants, encoding different isoforms, have been characterized. As is typical for genes encoding ribosomal proteins, there are multiple processed pseudogenes of this gene dispersed through the genome. [provided by RefSeq, Jul 2008] (NCBI Entrez Gene Database, 6122)
Link: http://www.ncbi.nlm.nih.gov/gene/6122
Set type: hub protein
Association: protein-hub protein associations from aggregated protein-protein interaction data
Measurement: association by data aggregation

Genes (81):
- PIN4 (peptidylprolyl cis/trans isomerase, NIMA-interacting 4)
- HCRT (hypocretin neuropeptide precursor)
- NOL6 (nucleolar protein 6)
- PUS1 (pseudouridine synthase 1)
- CHD1 (chromodomain helicase DNA binding protein 1)
- IKBKE (inhibitor of nuclear factor kappa B kinase subunit epsilon)
- TP63 (tumor protein p63)
- BCAR3 (BCAR3 adaptor protein, NSP family member)
- GRB2 (growth factor receptor bound protein 2)
- PUM3 (pumilio RNA binding family member 3)
- MCHR1 (melanin concentrating hormone receptor 1)
- ARRB2 (arrestin beta 2)
- TRIM21 (tripartite motif containing 21)
- RRS1 (regulator of ribosome synthesis 1)
- SPSB1 (splA/ryanodine receptor domain and SOCS box containing 1)
- AMN1 (antagonist of mitotic exit network 1 homolog)
- ACTR6 (actin related protein 6)
- GAR1 (GAR1 ribonucleoprotein)
- NMD3 (NMD3 ribosome export adaptor)
- ARRB1 (arrestin beta 1)
- THBS1 (thrombospondin 1)
- GORASP1 (golgi reassembly stacking protein 1)
- GABARAPL2 (GABA type A receptor associated protein like 2)
- PSTPIP1 (proline-serine-threonine phosphatase interacting protein 1)
- NAA10 (N-alpha-acetyltransferase 10, NatA catalytic subunit)
- ARF4 (ARF GTPase 4)
- RPH3AL (rabphilin 3A like (without C2 domains))
- MRPL39 (mitochondrial ribosomal protein L39)
- DKC1 (dyskerin pseudouridine synthase 1)
- EIF1B (eukaryotic translation initiation factor 1B)
- OXA1L (OXA1L mitochondrial inner membrane insertase)
- NDRG1 (N-myc downstream regulated 1)
- PRKAB1 (protein kinase AMP-activated non-catalytic subunit beta 1)
- TRAPPC3 (trafficking protein particle complex subunit 3)
- SGK1 (serum/glucocorticoid regulated kinase 1)
- TRIM9 (tripartite motif containing 9)
- RPF2 (ribosome production factor 2 homolog)
- NABP1 (nucleic acid binding protein 1)
- ESR1 (estrogen receptor 1)
- NSA2 (NSA2 ribosome biogenesis factor)
- DHX15 (DEAH-box helicase 15)
- COQ4 (coenzyme Q4)
- CCL1 (C-C motif chemokine ligand 1)
- KAT2A (lysine acetyltransferase 2A)
- RRP12 (ribosomal RNA processing 12 homolog)
- AGO2 (argonaute RISC catalytic component 2)
- GABARAP (GABA type A receptor-associated protein)
- NSMCE3 (NSE3 component of SMC5/6 complex)
- CDC42BPB (CDC42 binding protein kinase beta)
- MAP3K14 (mitogen-activated protein kinase kinase kinase 14)
- USF2 (upstream transcription factor 2, c-fos interacting)
- SUMO2 (small ubiquitin like modifier 2)
- COX15 (cytochrome c oxidase assembly factor COX15)
- NOP2 (NOP2 nucleolar protein)
- RPL18A (ribosomal protein L18a)
- CNBP (CCHC-type zinc finger nucleic acid binding protein)
- SMNDC1 (survival motor neuron domain containing 1)
- EIF6 (eukaryotic translation initiation factor 6)
- PITX2 (paired like homeodomain 2)
- YWHAG (tyrosine 3-monooxygenase/tryptophan 5-monooxygenase activation protein gamma)
- ATG5 (autophagy related 5)
- RASSF8 (Ras association domain family member 8)
- RAD21 (RAD21 cohesin complex component)
- LYAR (Ly1 antibody reactive)
- MAP3K1 (mitogen-activated protein kinase kinase kinase 1)
- MAP1LC3A (microtubule associated protein 1 light chain 3 alpha)
- KRI1 (KRI1 homolog)
- PPAN (peter pan homolog)
- SLA (Src like adaptor)
- CYP19A1 (cytochrome P450 family 19 subfamily A member 1)
- GPT2 (glutamic--pyruvic transaminase 2)
- GABARAPL1 (GABA type A receptor associated protein like 1)
- LSG1 (large 60S subunit nuclear export GTPase 1)
- ACSL5 (acyl-CoA synthetase long chain family member 5)
- SMAD3 (SMAD family member 3)
- MAGEB2 (MAGE family member B2)
- ADIPOQ (adiponectin, C1Q and collagen domain containing)
- SMC3 (structural maintenance of chromosomes 3)
- DNAJC2 (DnaJ heat shock protein family (Hsp40) member C2)
- PWP2 (PWP2 small subunit processome component)
- SKIC3 (SKI3 subunit of superkiller complex)
